Compound: HD-TAC6
Species: Homo sapiens
Database: Probes & Drugs

Targets (4):
- HDAC1 (histone deacetylase 1): cellular pActivity 6.5
- HDAC2 (histone deacetylase 2): cellular pActivity 5.82
- HDAC3 (histone deacetylase 3): cellular pActivity 6.25
- NCOR2 (nuclear receptor corepressor 2): cellular pActivity 6.25
